Gene list: LINC02445
Species: Homo sapiens
Database: Enrichr library lncHUB lncRNA Co-Expression
Set type: genes whose expression correlates most with the named gene across public RNA-seq samples
Resource: https://amp.pharm.mssm.edu/lnchub/

Genes (100):
- TRIML2 (tripartite motif family like 2)
- SLC52A1 (solute carrier family 52 member 1)
- NPIPB4 (nuclear pore complex interacting protein family member B4)
- FGFR1OP2 (FGFR1 oncogene partner 2)
- AOC2 (amine oxidase copper containing 2)
- KLHL42 (kelch like family member 42)
- BICD1 (BICD cargo adaptor 1)
- MSTO1 (misato mitochondrial distribution and morphology regulator 1)
- RNF17 (ring finger protein 17)
- RPP30 (ribonuclease P/MRP subunit p30)
- LPAR2 (lysophosphatidic acid receptor 2)
- CEBPZOS (CEBPZ opposite strand)
- ZNF335 (zinc finger protein 335)
- ZNF138 (zinc finger protein 138)
- NUP107 (nucleoporin 107)
- GIP (gastric inhibitory polypeptide)
- DRICH1 (aspartate rich 1)
- SOCS4 (suppressor of cytokine signaling 4)
- L1TD1 (LINE1 type transposase domain containing 1)
- KLHL10 (kelch like family member 10)
- FGD4 (FYVE, RhoGEF and PH domain containing 4)
- OR7E24 (olfactory receptor family 7 subfamily E member 24)
- TPTE2 (transmembrane phosphoinositide 3-phosphatase and tensin homolog 2)
- TBC1D15 (TBC1 domain family member 15)
- KRTAP6-3 (keratin associated protein 6-3)
- THAP2 (THAP domain containing 2)
- CNOT2 (CCR4-NOT transcription complex subunit 2)
- RAP1B (RAP1B, member of RAS oncogene family)
- KHDC3L (KH domain containing 3 like, subcortical maternal complex member)
- HAUS5 (HAUS augmin like complex subunit 5)
- OR4F3 (olfactory receptor family 4 subfamily F member 3)
- C19orf85 (chromosome 19 open reading frame 85)
- SOWAHD (sosondowah ankyrin repeat domain family member D)
- RBMXL2 (RBMX like 2)
- ZAN (zonadhesin)
- USP6 (ubiquitin specific peptidase 6)
- DPPA5 (developmental pluripotency associated 5)
- GDPD4 (glycerophosphodiester phosphodiesterase domain containing 4)
- ZNF625 (zinc finger protein 625)
- ZNF121 (zinc finger protein 121)
- RPGRIP1 (RPGR interacting protein 1)
- NUDT17 (nudix hydrolase 17)
- PPAN (peter pan homolog)
- SAXO6 (stabilizer of axonemal microtubules 6)
- PRODH (proline dehydrogenase 1)
- C19orf18 (chromosome 19 open reading frame 18)
- UGT2A2 (UDP glucuronosyltransferase family 2 member A2)
- SEPTIN12 (septin 12)
- NANOG (Nanog homeobox)
- MPC1L (mitochondrial pyruvate carrier 1 like)
- CCDC28A-AS1 (CCDC28A antisense RNA 1)
- ABCD4 (ATP binding cassette subfamily D member 4)
- RAB21 (RAB21, member RAS oncogene family)
- NPIPB12 (nuclear pore complex interacting protein family member B12)
- TSKS (testis specific serine kinase substrate)
- MAGEB1 (MAGE family member B1)
- CATSPERE (catsper channel auxiliary subunit epsilon)
- PHC1 (polyhomeotic homolog 1)
- ZNF232 (zinc finger protein 232)
- SPATA31A7 (SPATA31 subfamily A member 7)
- C1orf146 (chromosome 1 open reading frame 146)
- NANOS3 (nanos C2HC-type zinc finger 3)
- ZNF781 (zinc finger protein 781 (pseudogene))
- DYNLT2 (dynein light chain Tctex-type 2)
- ZNF547 (zinc finger protein 547)
- PIF1 (PIF1 5'-to-3' DNA helicase)
- ETNK1 (ethanolamine kinase 1)
- NPIPB11 (nuclear pore complex interacting protein family member B11)
- NPIPB13 (nuclear pore complex interacting protein family, member B13)
- RFPL4A (ret finger protein like 4A)
- VENTX (VENT homeobox)
- DCAF4L2 (DDB1 and CUL4 associated factor 4 like 2)
- RAD54L (RAD54 like)
- C19orf84 (chromosome 19 open reading frame 84)
- CDK3 (cyclin dependent kinase 3)
- ZNF638 (zinc finger protein 638)
- INTS13 (integrator complex subunit 13)
- ERGIC2 (ERGIC and golgi 2)
- HSPBAP1 (HSPB1 associated protein 1)
- LIM2 (lens intrinsic membrane protein 2)
- SPATA31A3 (SPATA31 subfamily A member 3)
- ORC6 (origin recognition complex subunit 6)
- HYAL4 (hyaluronidase 4)
- FAM222B (family with sequence similarity 222 member B)
- GKAP1 (G kinase anchoring protein 1)
- SPATA31A1 (SPATA31 subfamily A member 1)
- UGT2A1 (UDP glucuronosyltransferase family 2 member A1 complex locus)
- ZNF682 (zinc finger protein 682)
- WASHC1 (WASH complex subunit 1)
- SFR1 (SWI5 dependent homologous recombination repair protein 1)
- LDHAL6B (lactate dehydrogenase A like 6B)
- SPATA22 (spermatogenesis associated 22)
- HELLS (helicase, lymphoid specific)
- ZNF100 (zinc finger protein 100)
- ZNF875 (zinc finger protein 875)
- SPATA31A5 (SPATA31 subfamily A member 5)
- DGCR6 (DiGeorge syndrome critical region gene 6)
- DDX4 (DEAD-box helicase 4)
- DEFB123 (defensin beta 123)
- SOX15 (SRY-box transcription factor 15)
